Gene list: cyp4a11
Organism: Homo sapiens
Source: Harmonizome dataset GeneRIF Biological Term Annotations
Set type: biological term
Association: gene-biological term associations from literature-supported statements describing functions of genes
Measurement: association by literature curation
cytochrome P450, family 4, subfamily A, polypeptide 11. This gene encodes a member of the cytochrome P450 superfamily of enzymes. The cytochrome P450 proteins are monooxygenases which catalyze many reactions involved in drug metabolism and synthesis of cholesterol, steroids and other lipids. This protein localizes to the endoplasmic reticulum and hydroxylates medium-chain fatty acids such as laurate and myristate. [provided by RefSeq, Jul 2008] (NCBI Entrez Gene Database, 1579)

Genes (6):
CYP4A11, CYP4F11, CYP4F12, CYP4F2, CYP4F3, RGS2
